Organism: Homo sapiens
Source: Harmonizome dataset GeneRIF Biological Term Annotations
Set type: biological term
Association: gene-biological term associations from literature-supported statements describing functions of genes
Measurement: association by literature curation

Genes (141):
- ABCC6 (ATP binding cassette subfamily C member 6)
- ACTA2 (actin alpha 2, smooth muscle)
- ADAMTS13 (ADAM metallopeptidase with thrombospondin type 1 motif 13)
- ADAMTS2 (ADAM metallopeptidase with thrombospondin type 1 motif 2)
- ADAMTS7 (ADAM metallopeptidase with thrombospondin type 1 motif 7)
- ADIPOQ (adiponectin, C1Q and collagen domain containing)
- ADRB1 (adrenoceptor beta 1)
- AGR2 (anterior gradient 2, protein disulphide isomerase family member)
- AKT1 (AKT serine/threonine kinase 1)
- APOA1 (apolipoprotein A1)
- APOA4 (apolipoprotein A4)
- APOE (apolipoprotein E)
- APP (amyloid beta precursor protein)
- AREG (amphiregulin)
- ARG1 (arginase 1)
- ASNS (asparagine synthetase (glutamine-hydrolyzing))
- BCL6 (BCL6 transcription repressor)
- BIRC5 (baculoviral IAP repeat containing 5)
- CALCA (calcitonin related polypeptide alpha)
- CASP3 (caspase 3)
- CCL2 (C-C motif chemokine ligand 2)
- CCL5 (C-C motif chemokine ligand 5)
- CCN2 (cellular communication network factor 2)
- CD14 (CD14 molecule)
- CD40 (CD40 molecule)
- CDKN1A (cyclin dependent kinase inhibitor 1A)
- CLDN1 (claudin 1)
- CLDN3 (claudin 3)
- CLDN5 (claudin 5)
- CLEC7A (C-type lectin domain containing 7A)
- COL18A1 (collagen type XVIII alpha 1 chain)
- COMT (catechol-O-methyltransferase)
- CPOX (coproporphyrinogen oxidase)
- CSF1 (colony stimulating factor 1)
- CTBP1 (C-terminal binding protein 1)
- CTNNB1 (catenin beta 1)
- CTSD (cathepsin D)
- CXCL1 (C-X-C motif chemokine ligand 1)
- CXCL14 (C-X-C motif chemokine ligand 14)
- CXCL3 (C-X-C motif chemokine ligand 3)
- CXCL5 (C-X-C motif chemokine ligand 5)
- CXCL8 (C-X-C motif chemokine ligand 8)
- DUOX1 (dual oxidase 1)
- ECE1 (endothelin converting enzyme 1)
- ENPP1 (ectonucleotide pyrophosphatase/phosphodiesterase 1)
- EYA4 (EYA transcriptional coactivator and phosphatase 4)
- F2RL1 (F2R like trypsin receptor 1)
- FBXO11 (F-box protein 11)
- FGF2 (fibroblast growth factor 2)
- GLB1 (galactosidase beta 1)
- GPC1 (glypican 1)
- GPC3 (glypican 3)
- HOXA10 (homeobox A10)
- HSPA4 (heat shock protein family A (Hsp70) member 4)
- HTRA1 (HtrA serine peptidase 1)
- HTRA4 (HtrA serine peptidase 4)
- ICAM1 (intercellular adhesion molecule 1)
- IFNG (interferon gamma)
- IGF1 (insulin like growth factor 1)
- IGFBP3 (insulin like growth factor binding protein 3)
- IGFBP7 (insulin like growth factor binding protein 7)
- IL10 (interleukin 10)
- IL15 (interleukin 15)
- IL18 (interleukin 18)
- IL1B (interleukin 1 beta)
- IL6 (interleukin 6)
- IL6R (interleukin 6 receptor)
- IL6ST (interleukin 6 cytokine family signal transducer)
- KRT8 (keratin 8)
- LDHB (lactate dehydrogenase B)
- LTB4R (leukotriene B4 receptor)
- MAPT (microtubule associated protein tau)
- MBL2 (mannose binding lectin 2)
- MIR143 (microRNA 143)
- MIR145 (microRNA 145)
- MIR29A (microRNA 29a)
- MMP1 (matrix metallopeptidase 1)
- MMP2 (matrix metallopeptidase 2)
- MMP3 (matrix metallopeptidase 3)
- MMP7 (matrix metallopeptidase 7)
- MMP9 (matrix metallopeptidase 9)
- MTHFR (methylenetetrahydrofolate reductase)
- MUC2 (mucin 2, oligomeric mucus/gel-forming)
- MUC4 (mucin 4, cell surface associated)
- MUC5AC (mucin 5AC, oligomeric mucus/gel-forming)
- MUC5B (mucin 5B, oligomeric mucus/gel-forming)
- MYH2 (myosin heavy chain 2)
- NANOG (Nanog homeobox)
- NES (nestin)
- NEUROG1 (neurogenin 1)
- NEUROG2 (neurogenin 2)
- NFAT5 (nuclear factor of activated T cells 5)
- NOS2 (nitric oxide synthase 2)
- NOS3 (nitric oxide synthase 3)
- NOX4 (NADPH oxidase 4)
- NT5E (5'-nucleotidase ecto)
- PCSK9 (proprotein convertase subtilisin/kexin type 9)
- PDGFB (platelet derived growth factor subunit B)
- PLAT (plasminogen activator, tissue type)
- PNLIPRP2 (pancreatic lipase related protein 2 (gene/pseudogene))
- PNPLA3 (patatin like domain 3, 1-acylglycerol-3-phosphate O-acyltransferase)
- PON1 (paraoxonase 1)
- PTAFR (platelet activating factor receptor)
- PTCH1 (patched 1)
- PTH (parathyroid hormone)
- PTX3 (pentraxin 3)
- QRFP (pyroglutamylated RFamide peptide)
- RNASE3 (ribonuclease A family member 3)
- SAA1 (serum amyloid A1)
- SELP (selectin P)
- SEMA3C (semaphorin 3C)
- SERPINA12 (serpin family A member 12)
- SERPINE1 (serpin family E member 1)
- SERPINF1 (serpin family F member 1)
- SFN (stratifin)
- SFTPA1 (surfactant protein A1)
- SLC20A2 (solute carrier family 20 member 2)
- SLC44A2 (solute carrier family 44 member 2 (CTL2 blood group))
- SMAD2 (SMAD family member 2)
- SMAD4 (SMAD family member 4)
- SMTN (smoothelin)
- SOX2 (SRY-box transcription factor 2)
- SPP1 (secreted phosphoprotein 1)
- STAT3 (signal transducer and activator of transcription 3)
- TCF7L2 (transcription factor 7 like 2)
- TFRC (transferrin receptor)
- TGFA (transforming growth factor alpha)
- TGFB1 (transforming growth factor beta 1)
- TGFBR2 (transforming growth factor beta receptor 2)
- TIMP1 (TIMP metallopeptidase inhibitor 1)
- TLR2 (toll like receptor 2)
- TLR4 (toll like receptor 4)
- TLR5 (toll like receptor 5)
- TNF (tumor necrosis factor)
- TNFRSF10B (TNF receptor superfamily member 10b)
- TNFRSF11B (TNF receptor superfamily member 11b)
- TNFSF10 (TNF superfamily member 10)
- TP53 (tumor protein p53)
- TPSAB1 (tryptase alpha/beta 1)
- UMOD (uromodulin)
- VEGFA (vascular endothelial growth factor A)

Gene set: media
The physical state or matrix used to provide nutrients to the organism (e.g., liquid, agar, soil). (Experimental Factor Ontology, EFO_0000579)
